Organism: Homo sapiens
Source: TransmiR v3, literature

Repressed microRNAs (1):
- hsa-mir-342: PMID 28344005

Transcription factor: HES5 (hes family bHLH transcription factor 5)
